Organism: Macaca mulatta
Source: Gene Ontology annotations
Aspect: biological process
Evidence codes: IEA electronic annotation; ISS sequence or structural similarity

Genes annotated directly (2):
- SOX9 (SRY-box transcription factor 9): involved in, ISS
- TGFB1 (transforming growth factor beta 1): involved in, IEA; ISS

Genes annotated directly: involved in, IEA (12):
ANKRD2 DDIT3 DLL1 EID2B ID3 MSTN NOTCH1 PPARD SOSTDC1 SOX4 TBX3 TMEM182

Further genes annotated to more specific terms (1):
PRICKLE1

GO term: negative regulation of myoblast differentiation
Any process that stops, prevents, or reduces the frequency, rate or extent of myoblast differentiation. A myoblast is a mononucleate cell type that, by fusion with other myoblasts, gives rise to the myotubes that eventually develop into skeletal muscle fibers.
Identifier: GO:0045662
Synonyms: down regulation of myoblast differentiation; down-regulation of myoblast differentiation; downregulation of myoblast differentiation
Parent terms: is a negative regulation of cell differentiation; is a regulation of myoblast differentiation
Regulates: negatively regulates myoblast differentiation
Child terms with annotated genes: negative regulation of cardiac muscle cell myoblast differentiation (1)
